Organism: Schizosaccharomyces pombe
Source: PomBase single-locus phenotype annotations

Genes whose perturbation gives this phenotype (9):
- rho3 (Rho family GTPase Rho3): rho3delta (deletion, Enzyme assay data) PMID:25500221
- ypt2 (GTPase Ypt2): ypt2-V20N (amino_acid_mutation, Not assayed or wild type, Other) PMID:8298192
- apm1 (AP-1 complex subunit mu): apm1delta (deletion, cell growth assay) PMID:15047861
- trs120 (TRAPP complex subunit Trs120): trs120-ts1 (amino_acid_mutation, Not assayed or wild type, microscopy) PMID:27082518
- sec3 (exocyst complex subunit Sec3): sec3-913 (amino_acid_mutation, Not assayed or wild type, microscopy) PMID:28765280
- pob1 (Boi family protein): pob1-664 (unknown, Not assayed or wild type, Enzyme assay data) PMID:25500221
- pdr16 (sec14 family protein): pdr16+ (wild_type, Overexpression, Enzyme assay data) PMID:25500221
- sec8 (exocyst complex subunit Exo4): sec8-1 (partial_amino_acid_deletion, Not assayed or wild type, microscopy) PMID:30044717
- orb6 (serine/threonine protein kinase Orb6): orb6-as2 (amino_acid_mutation, Not assayed or wild type, microscopy) PMID:30726745

Phenotype: decreased exocytosis during vegetative growth
A cellular process phenotype observed in the vegetative growth phase of the life cycle in which exocytosis occurs to a lower extent than normal. Exocytosis is the release of intracellular molecules (e.g. hormones, matrix proteins) contained within a membrane-bounded vesicle by fusion of the vesicle with the plasma membrane of a cell. A phenotype may affect exocytosis of all cargoes, or of specific cargo such as a particular protein.
Identifier: FYPO:0004572
Synonyms: reduced exocytosis during vegetative growth
Parent terms: is a abnormal exocytosis during vegetative growth
